GO term: prenyltransferase activity
Species: Drosophila melanogaster
Database: Gene Ontology annotations
Description: Catalysis of the transfer of a prenyl group from one compound (donor) to another (acceptor).
Identifier: GO:0004659
Parent terms: is a transferase activity, transferring alkyl or aryl (other than methyl) groups
Child terms with annotated genes: protein prenyltransferase activity (6); 4-hydroxybenzoate polyprenyltransferase activity (1); protoheme IX farnesyltransferase activity (1); prenyl diphosphate synthase activity (6); menadiol geranylgeranyltransferase activity (1)
Aspect: molecular function
Evidence codes: IBA biological aspect of ancestor; IEA electronic annotation

Genes annotated directly (3):
- Pdss2 (Decaprenyl diphosphate synthase subunit 2): enables, IBA
- heix (heixuedian): enables, IEA; IBA
- qless (qless): enables, IEA; IBA

Genes annotated directly: enables, IEA (6):
- RabGGTa (Rab geranylgeranyltransferase subunit alpha)
- Fnta (Farnesyl transferase alpha subunit)
- Fpps (Farnesyl pyrophosphate synthase)
- temp (tempura)
- qm (quemao)
- Coq2 (Coenzyme Q biosynthesis protein 2)

Further genes annotated to more specific terms (6):
- Dhdds (Dehydrodolichyl diphosphate synthase subunit)
- RabGGTb (Rab geranylgeranyltransferase subunit beta)
- Fntb (Farnesyl transferase beta subunit)
- Cox10 (Cytochrome c oxidase assembly factor 10)
- betaggt-I (beta subunit of type I geranylgeranyl transferase)
- Tango14 (Transport and Golgi organization 14)
